# GO0050435 beta amyloid metabolic process

Organism: Mus musculus
Source: miEAA, miRWalk GO mature

microRNAs (6):
- mmu-miR-195a-5p
- mmu-miR-298-5p
- mmu-miR-30e-5p
- mmu-miR-328-3p
- mmu-miR-7b-5p
- mmu-miR-9-5p
